Organism: Homo sapiens
Source: GTRD 20.06 (part 5 of 13)
Method: at least one ChIP-seq meta-cluster of the factor in the promoter, -1000 to +100 bp from the transcription start site

Bound genes, continued:
ENSG00000230918 ENSG00000230932 ENSG00000230939 ENSG00000230952 ENSG00000230955 ENSG00000230980 ENSG00000230992 ENSG00000230997 ENSG00000231004 ENSG00000231027 ENSG00000231031 ENSG00000231034 ENSG00000231060 ENSG00000231072 ENSG00000231079 ENSG00000231086 ENSG00000231095 ENSG00000231102 ENSG00000231113 ENSG00000231150 ENSG00000231154 ENSG00000231158 ENSG00000231160 ENSG00000231167 ENSG00000231170
ENSG00000231188 ENSG00000231206 ENSG00000231207 ENSG00000231208 ENSG00000231210 ENSG00000231222 ENSG00000231232 ENSG00000231240 ENSG00000231243 ENSG00000231245 ENSG00000231251 ENSG00000231261 ENSG00000231265 ENSG00000231292 ENSG00000231294 ENSG00000231302 ENSG00000231304 ENSG00000231334 ENSG00000231335 ENSG00000231345 ENSG00000231346 ENSG00000231362 ENSG00000231366 ENSG00000231369 ENSG00000231371
ENSG00000231381 ENSG00000231386 ENSG00000231392 ENSG00000231395 ENSG00000231397 ENSG00000231398 ENSG00000231404 ENSG00000231409 ENSG00000231417 ENSG00000231424 ENSG00000231441 ENSG00000231454 ENSG00000231466 ENSG00000231467 ENSG00000231468 ENSG00000231471 ENSG00000231480 ENSG00000231503 ENSG00000231513 ENSG00000231516 ENSG00000231525 ENSG00000231529 ENSG00000231531 ENSG00000231536 ENSG00000231544
ENSG00000231546 ENSG00000231547 ENSG00000231550 ENSG00000231561 ENSG00000231566 ENSG00000231584 ENSG00000231585 ENSG00000231588 ENSG00000231593 ENSG00000231612 ENSG00000231619 ENSG00000231622 ENSG00000231626 ENSG00000231643 ENSG00000231648 ENSG00000231653 ENSG00000231654 ENSG00000231655 ENSG00000231665 ENSG00000231668 ENSG00000231675 ENSG00000231699 ENSG00000231703 ENSG00000231706 ENSG00000231707
ENSG00000231711 ENSG00000231715 ENSG00000231723 ENSG00000231726 ENSG00000231728 ENSG00000231744 ENSG00000231747 ENSG00000231764 ENSG00000231770 ENSG00000231793 ENSG00000231795 ENSG00000231799 ENSG00000231802 ENSG00000231808 ENSG00000231822 ENSG00000231827 ENSG00000231840 ENSG00000231856 ENSG00000231881 ENSG00000231888 ENSG00000231906 ENSG00000231909 ENSG00000231916 ENSG00000231920 ENSG00000231933
ENSG00000231937 ENSG00000231976 ENSG00000231978 ENSG00000231980 ENSG00000231991 ENSG00000232022 ENSG00000232044 ENSG00000232046 ENSG00000232057 ENSG00000232059 ENSG00000232063 ENSG00000232065 ENSG00000232080 ENSG00000232096 ENSG00000232098 ENSG00000232104 ENSG00000232115 ENSG00000232117 ENSG00000232118 ENSG00000232121 ENSG00000232135 ENSG00000232142 ENSG00000232161 ENSG00000232167 ENSG00000232185
ENSG00000232187 ENSG00000232196 ENSG00000232200 ENSG00000232202 ENSG00000232212 ENSG00000232218 ENSG00000232220 ENSG00000232229 ENSG00000232230 ENSG00000232238 ENSG00000232240 ENSG00000232242 ENSG00000232259 ENSG00000232265 ENSG00000232273 ENSG00000232298 ENSG00000232320 ENSG00000232332 ENSG00000232334 ENSG00000232352 ENSG00000232354 ENSG00000232368 ENSG00000232375 ENSG00000232380 ENSG00000232389
ENSG00000232406 ENSG00000232407 ENSG00000232409 ENSG00000232412 ENSG00000232445 ENSG00000232465 ENSG00000232480 ENSG00000232482 ENSG00000232486 ENSG00000232487 ENSG00000232491 ENSG00000232504 ENSG00000232518 ENSG00000232528 ENSG00000232532 ENSG00000232546 ENSG00000232554 ENSG00000232559 ENSG00000232568 ENSG00000232599 ENSG00000232600 ENSG00000232603 ENSG00000232605 ENSG00000232606 ENSG00000232608
ENSG00000232610 ENSG00000232624 ENSG00000232627 ENSG00000232630 ENSG00000232633 ENSG00000232654 ENSG00000232663 ENSG00000232675 ENSG00000232690 ENSG00000232696 ENSG00000232713 ENSG00000232725 ENSG00000232736 ENSG00000232739 ENSG00000232742 ENSG00000232743 ENSG00000232756 ENSG00000232768 ENSG00000232783 ENSG00000232786 ENSG00000232788 ENSG00000232789 ENSG00000232805 ENSG00000232807 ENSG00000232815
ENSG00000232823 ENSG00000232824 ENSG00000232832 ENSG00000232835 ENSG00000232848 ENSG00000232874 ENSG00000232882 ENSG00000232897 ENSG00000232903 ENSG00000232908 ENSG00000232909 ENSG00000232912 ENSG00000232920 ENSG00000232925 ENSG00000232947 ENSG00000232953 ENSG00000232958 ENSG00000232963 ENSG00000232970 ENSG00000232983 ENSG00000232999 ENSG00000233008 ENSG00000233020 ENSG00000233021 ENSG00000233028
ENSG00000233036 ENSG00000233038 ENSG00000233045 ENSG00000233058 ENSG00000233073 ENSG00000233081 ENSG00000233098 ENSG00000233099 ENSG00000233108 ENSG00000233109 ENSG00000233117 ENSG00000233124 ENSG00000233155 ENSG00000233170 ENSG00000233183 ENSG00000233197 ENSG00000233203 ENSG00000233216 ENSG00000233225 ENSG00000233236 ENSG00000233243 ENSG00000233246 ENSG00000233255 ENSG00000233263 ENSG00000233268
ENSG00000233270 ENSG00000233275 ENSG00000233278 ENSG00000233304 ENSG00000233313 ENSG00000233328 ENSG00000233333 ENSG00000233352 ENSG00000233359 ENSG00000233377 ENSG00000233396 ENSG00000233402 ENSG00000233410 ENSG00000233437 ENSG00000233438 ENSG00000233447 ENSG00000233456 ENSG00000233473 ENSG00000233480 ENSG00000233483 ENSG00000233487 ENSG00000233491 ENSG00000233492 ENSG00000233509 ENSG00000233511
ENSG00000233514 ENSG00000233529 ENSG00000233547 ENSG00000233551 ENSG00000233588 ENSG00000233590 ENSG00000233613 ENSG00000233626 ENSG00000233632 ENSG00000233639 ENSG00000233643 ENSG00000233644 ENSG00000233656 ENSG00000233659 ENSG00000233661 ENSG00000233664 ENSG00000233665 ENSG00000233672 ENSG00000233683 ENSG00000233684 ENSG00000233695 ENSG00000233703 ENSG00000233705 ENSG00000233712 ENSG00000233713
ENSG00000233716 ENSG00000233717 ENSG00000233720 ENSG00000233723 ENSG00000233727 ENSG00000233730 ENSG00000233733 ENSG00000233737 ENSG00000233747 ENSG00000233766 ENSG00000233778 ENSG00000233792 ENSG00000233797 ENSG00000233806 ENSG00000233820 ENSG00000233821 ENSG00000233825 ENSG00000233830 ENSG00000233833 ENSG00000233836 ENSG00000233838 ENSG00000233846 ENSG00000233858 ENSG00000233859 ENSG00000233860
ENSG00000233868 ENSG00000233871 ENSG00000233876 ENSG00000233877 ENSG00000233880 ENSG00000233885 ENSG00000233891 ENSG00000233902 ENSG00000233915 ENSG00000233918 ENSG00000233928 ENSG00000233929 ENSG00000233933 ENSG00000233934 ENSG00000233937 ENSG00000233952 ENSG00000233962 ENSG00000233966 ENSG00000233975 ENSG00000233998 ENSG00000234004 ENSG00000234008 ENSG00000234016 ENSG00000234026 ENSG00000234036
ENSG00000234041 ENSG00000234042 ENSG00000234043 ENSG00000234062 ENSG00000234076 ENSG00000234085 ENSG00000234102 ENSG00000234107 ENSG00000234108 ENSG00000234121 ENSG00000234136 ENSG00000234142 ENSG00000234168 ENSG00000234170 ENSG00000234174 ENSG00000234177 ENSG00000234193 ENSG00000234200 ENSG00000234206 ENSG00000234219 ENSG00000234228 ENSG00000234233 ENSG00000234261 ENSG00000234267 ENSG00000234279
ENSG00000234282 ENSG00000234311 ENSG00000234323 ENSG00000234336 ENSG00000234345 ENSG00000234350 ENSG00000234352 ENSG00000234353 ENSG00000234360 ENSG00000234379 ENSG00000234393 ENSG00000234397 ENSG00000234406 ENSG00000234445 ENSG00000234446 ENSG00000234457 ENSG00000234476 ENSG00000234477 ENSG00000234489 ENSG00000234494 ENSG00000234502 ENSG00000234509 ENSG00000234515 ENSG00000234534 ENSG00000234535
ENSG00000234556 ENSG00000234558 ENSG00000234565 ENSG00000234567 ENSG00000234569 ENSG00000234571 ENSG00000234575 ENSG00000234588 ENSG00000234592 ENSG00000234595 ENSG00000234604 ENSG00000234607 ENSG00000234614 ENSG00000234625 ENSG00000234627 ENSG00000234629 ENSG00000234636 ENSG00000234647 ENSG00000234648 ENSG00000234663 ENSG00000234678 ENSG00000234680 ENSG00000234685 ENSG00000234688 ENSG00000234690
ENSG00000234692 ENSG00000234695 ENSG00000234699 ENSG00000234705 ENSG00000234709 ENSG00000234713 ENSG00000234717 ENSG00000234721 ENSG00000234748 ENSG00000234761 ENSG00000234767 ENSG00000234770 ENSG00000234771 ENSG00000234772 ENSG00000234773 ENSG00000234775 ENSG00000234782 ENSG00000234784 ENSG00000234789 ENSG00000234811 ENSG00000234813 ENSG00000234816 ENSG00000234832 ENSG00000234863 ENSG00000234872
ENSG00000234894 ENSG00000234922 ENSG00000234925 ENSG00000234927 ENSG00000234928 ENSG00000234937 ENSG00000234961 ENSG00000234962 ENSG00000234967 ENSG00000235010 ENSG00000235013 ENSG00000235020 ENSG00000235021 ENSG00000235032 ENSG00000235035 ENSG00000235042 ENSG00000235043 ENSG00000235044 ENSG00000235045 ENSG00000235050 ENSG00000235052 ENSG00000235058 ENSG00000235072 ENSG00000235079 ENSG00000235083
ENSG00000235084 ENSG00000235088 ENSG00000235102 ENSG00000235105 ENSG00000235108 ENSG00000235113 ENSG00000235115 ENSG00000235120 ENSG00000235121 ENSG00000235128 ENSG00000235148 ENSG00000235151 ENSG00000235159 ENSG00000235166 ENSG00000235174 ENSG00000235181 ENSG00000235189 ENSG00000235200 ENSG00000235201 ENSG00000235205 ENSG00000235211 ENSG00000235214 ENSG00000235232 ENSG00000235237 ENSG00000235238
ENSG00000235267 ENSG00000235278 ENSG00000235280 ENSG00000235282 ENSG00000235285 ENSG00000235286 ENSG00000235298 ENSG00000235303 ENSG00000235316 ENSG00000235319 ENSG00000235323 ENSG00000235332 ENSG00000235338 ENSG00000235347 ENSG00000235351 ENSG00000235352 ENSG00000235354 ENSG00000235361 ENSG00000235363 ENSG00000235366 ENSG00000235370 ENSG00000235371 ENSG00000235386 ENSG00000235408 ENSG00000235410
ENSG00000235411 ENSG00000235415 ENSG00000235420 ENSG00000235438 ENSG00000235454 ENSG00000235483 ENSG00000235489 ENSG00000235493 ENSG00000235494 ENSG00000235495 ENSG00000235497 ENSG00000235501 ENSG00000235510 ENSG00000235513 ENSG00000235522 ENSG00000235546 ENSG00000235549 ENSG00000235581 ENSG00000235586 ENSG00000235594 ENSG00000235616 ENSG00000235635 ENSG00000235636 ENSG00000235645 ENSG00000235647
ENSG00000235655 ENSG00000235663 ENSG00000235665 ENSG00000235672 ENSG00000235681 ENSG00000235683 ENSG00000235685 ENSG00000235689 ENSG00000235720 ENSG00000235729 ENSG00000235734 ENSG00000235738 ENSG00000235748 ENSG00000235782 ENSG00000235785 ENSG00000235790 ENSG00000235808 ENSG00000235810 ENSG00000235829 ENSG00000235848 ENSG00000235888 ENSG00000235901 ENSG00000235910 ENSG00000235911 ENSG00000235912
ENSG00000235924 ENSG00000235929 ENSG00000235937 ENSG00000235944 ENSG00000235945 ENSG00000235955 ENSG00000235957 ENSG00000235964 ENSG00000235967 ENSG00000235988 ENSG00000235997 ENSG00000236005 ENSG00000236008 ENSG00000236012 ENSG00000236015 ENSG00000236017 ENSG00000236018 ENSG00000236021 ENSG00000236030 ENSG00000236054 ENSG00000236056 ENSG00000236065 ENSG00000236090 ENSG00000236094 ENSG00000236105
ENSG00000236107 ENSG00000236115 ENSG00000236121 ENSG00000236146 ENSG00000236153 ENSG00000236156 ENSG00000236164 ENSG00000236168 ENSG00000236172 ENSG00000236182 ENSG00000236200 ENSG00000236208 ENSG00000236217 ENSG00000236229 ENSG00000236240 ENSG00000236244 ENSG00000236255 ENSG00000236257 ENSG00000236269 ENSG00000236274 ENSG00000236278 ENSG00000236307 ENSG00000236318 ENSG00000236323 ENSG00000236325
ENSG00000236327 ENSG00000236333 ENSG00000236347 ENSG00000236349 ENSG00000236352 ENSG00000236354 ENSG00000236355 ENSG00000236380 ENSG00000236382 ENSG00000236394 ENSG00000236405 ENSG00000236407 ENSG00000236408 ENSG00000236409 ENSG00000236411 ENSG00000236420 ENSG00000236437 ENSG00000236439 ENSG00000236442 ENSG00000236445 ENSG00000236447 ENSG00000236456 ENSG00000236474 ENSG00000236478 ENSG00000236480
ENSG00000236491 ENSG00000236493 ENSG00000236504 ENSG00000236514 ENSG00000236519 ENSG00000236527 ENSG00000236535 ENSG00000236539 ENSG00000236540 ENSG00000236580 ENSG00000236583 ENSG00000236591 ENSG00000236596 ENSG00000236606 ENSG00000236615 ENSG00000236616 ENSG00000236617 ENSG00000236636 ENSG00000236643 ENSG00000236648 ENSG00000236658 ENSG00000236677 ENSG00000236681 ENSG00000236683 ENSG00000236692
ENSG00000236698 ENSG00000236703 ENSG00000236710 ENSG00000236712 ENSG00000236717 ENSG00000236751 ENSG00000236762 ENSG00000236763 ENSG00000236773 ENSG00000236779 ENSG00000236790 ENSG00000236807 ENSG00000236811 ENSG00000236814 ENSG00000236816 ENSG00000236822 ENSG00000236848 ENSG00000236852 ENSG00000236857 ENSG00000236858 ENSG00000236860 ENSG00000236861 ENSG00000236862 ENSG00000236869 ENSG00000236877
ENSG00000236890 ENSG00000236894 ENSG00000236928 ENSG00000236930 ENSG00000236932 ENSG00000236936 ENSG00000236939 ENSG00000236940 ENSG00000236944 ENSG00000236957 ENSG00000236960 ENSG00000236972 ENSG00000236982 ENSG00000236993 ENSG00000237000 ENSG00000237004 ENSG00000237008 ENSG00000237017 ENSG00000237021 ENSG00000237025 ENSG00000237027 ENSG00000237042 ENSG00000237053 ENSG00000237054 ENSG00000237057
ENSG00000237072 ENSG00000237074 ENSG00000237082 ENSG00000237090 ENSG00000237092 ENSG00000237107 ENSG00000237118 ENSG00000237121 ENSG00000237126 ENSG00000237127 ENSG00000237130 ENSG00000237137 ENSG00000237139 ENSG00000237141 ENSG00000237154 ENSG00000237158 ENSG00000237160 ENSG00000237166 ENSG00000237169 ENSG00000237170 ENSG00000237171 ENSG00000237193 ENSG00000237200 ENSG00000237205 ENSG00000237206
ENSG00000237212 ENSG00000237217 ENSG00000237234 ENSG00000237236 ENSG00000237249 ENSG00000237252 ENSG00000237259 ENSG00000237263 ENSG00000237264 ENSG00000237265 ENSG00000237268 ENSG00000237274 ENSG00000237276 ENSG00000237298 ENSG00000237301 ENSG00000237323 ENSG00000237347 ENSG00000237351 ENSG00000237352 ENSG00000237360 ENSG00000237363 ENSG00000237379 ENSG00000237380 ENSG00000237396 ENSG00000237398
ENSG00000237402 ENSG00000237417 ENSG00000237423 ENSG00000237428 ENSG00000237436 ENSG00000237438 ENSG00000237439 ENSG00000237451 ENSG00000237453 ENSG00000237456 ENSG00000237478 ENSG00000237499 ENSG00000237514 ENSG00000237517 ENSG00000237522 ENSG00000237525 ENSG00000237529 ENSG00000237530 ENSG00000237540 ENSG00000237552 ENSG00000237553 ENSG00000237555 ENSG00000237557 ENSG00000237580 ENSG00000237584
ENSG00000237585 ENSG00000237586 ENSG00000237590 ENSG00000237601 ENSG00000237603 ENSG00000237606 ENSG00000237609 ENSG00000237620 ENSG00000237637 ENSG00000237643 ENSG00000237645 ENSG00000237646 ENSG00000237653 ENSG00000237663 ENSG00000237672 ENSG00000237676 ENSG00000237679 ENSG00000237704 ENSG00000237728 ENSG00000237749 ENSG00000237753 ENSG00000237754 ENSG00000237757 ENSG00000237775 ENSG00000237782
ENSG00000237784 ENSG00000237786 ENSG00000237797 ENSG00000237806 ENSG00000237810 ENSG00000237833 ENSG00000237836 ENSG00000237848 ENSG00000237854 ENSG00000237861 ENSG00000237863 ENSG00000237864 ENSG00000237879 ENSG00000237882 ENSG00000237887 ENSG00000237888 ENSG00000237892 ENSG00000237922 ENSG00000237938 ENSG00000237940 ENSG00000237945 ENSG00000237947 ENSG00000237951 ENSG00000237955 ENSG00000237956
ENSG00000237978 ENSG00000237979 ENSG00000237980 ENSG00000237982 ENSG00000237990 ENSG00000238001 ENSG00000238008 ENSG00000238018 ENSG00000238021 ENSG00000238042 ENSG00000238045 ENSG00000238048 ENSG00000238049 ENSG00000238058 ENSG00000238059 ENSG00000238061 ENSG00000238063 ENSG00000238065 ENSG00000238066 ENSG00000238085 ENSG00000238108 ENSG00000238123 ENSG00000238132 ENSG00000238138 ENSG00000238139
ENSG00000238141 ENSG00000238164 ENSG00000238165 ENSG00000238166 ENSG00000238188 ENSG00000238199 ENSG00000238221 ENSG00000238225 ENSG00000238250 ENSG00000238251 ENSG00000238262 ENSG00000238266 ENSG00000238268 ENSG00000238275 ENSG00000238279 ENSG00000238286 ENSG00000238287 ENSG00000238290 ENSG00000238324 ENSG00000238344 ENSG00000238755 ENSG00000238837 ENSG00000239112 ENSG00000239203 ENSG00000239207
ENSG00000239218 ENSG00000239323 ENSG00000239332 ENSG00000239392 ENSG00000239395 ENSG00000239408 ENSG00000239413 ENSG00000239443 ENSG00000239445 ENSG00000239500 ENSG00000239523 ENSG00000239524 ENSG00000239539 ENSG00000239544 ENSG00000239552 ENSG00000239559 ENSG00000239569 ENSG00000239600 ENSG00000239602 ENSG00000239614 ENSG00000239670 ENSG00000239719 ENSG00000239736 ENSG00000239763 ENSG00000239783
ENSG00000239792 ENSG00000239793 ENSG00000239804 ENSG00000239809 ENSG00000239828 ENSG00000239831 ENSG00000239873 ENSG00000239881 ENSG00000239899 ENSG00000239911 ENSG00000239917 ENSG00000239926 ENSG00000239941 ENSG00000239944 ENSG00000239969 ENSG00000239985 ENSG00000240006 ENSG00000240027 ENSG00000240048 ENSG00000240050 ENSG00000240063 ENSG00000240121 ENSG00000240163 ENSG00000240180 ENSG00000240197
ENSG00000240216 ENSG00000240219 ENSG00000240281 ENSG00000240291 ENSG00000240338 ENSG00000240375 ENSG00000240404 ENSG00000240427 ENSG00000240429 ENSG00000240435 ENSG00000240459 ENSG00000240477 ENSG00000240489 ENSG00000240520 ENSG00000240524 ENSG00000240535 ENSG00000240562 ENSG00000240579 ENSG00000240634 ENSG00000240666 ENSG00000240667 ENSG00000240759 ENSG00000240761 ENSG00000240766 ENSG00000240790
ENSG00000240800 ENSG00000240875 ENSG00000240974 ENSG00000240995 ENSG00000241022 ENSG00000241026 ENSG00000241057 ENSG00000241067 ENSG00000241095 ENSG00000241098 ENSG00000241114 ENSG00000241143 ENSG00000241146 ENSG00000241211 ENSG00000241228 ENSG00000241257 ENSG00000241286 ENSG00000241318 ENSG00000241334 ENSG00000241385 ENSG00000241411 ENSG00000241439 ENSG00000241456 ENSG00000241473 ENSG00000241547
ENSG00000241556 ENSG00000241572 ENSG00000241621 ENSG00000241622 ENSG00000241641 ENSG00000241661 ENSG00000241673 ENSG00000241690 ENSG00000241721 ENSG00000241754 ENSG00000241767 ENSG00000241788 ENSG00000241810 ENSG00000241859 ENSG00000241879 ENSG00000241907 ENSG00000241913 ENSG00000241946 ENSG00000241984 ENSG00000241985 ENSG00000241990 ENSG00000242001 ENSG00000242017 ENSG00000242041 ENSG00000242073
ENSG00000242088 ENSG00000242097 ENSG00000242111 ENSG00000242119 ENSG00000242136 ENSG00000242147 ENSG00000242150 ENSG00000242152 ENSG00000242154 ENSG00000242162 ENSG00000242163 ENSG00000242195 ENSG00000242198 ENSG00000242206 ENSG00000242242 ENSG00000242244 ENSG00000242246 ENSG00000242262 ENSG00000242267 ENSG00000242285 ENSG00000242292 ENSG00000242308 ENSG00000242324 ENSG00000242326 ENSG00000242337
ENSG00000242358 ENSG00000242365 ENSG00000242390 ENSG00000242440 ENSG00000242444 ENSG00000242488 ENSG00000242507 ENSG00000242520 ENSG00000242527 ENSG00000242531 ENSG00000242552 ENSG00000242602 ENSG00000242613 ENSG00000242640 ENSG00000242675 ENSG00000242686 ENSG00000242735 ENSG00000242736 ENSG00000242737 ENSG00000242759 ENSG00000242771 ENSG00000242797 ENSG00000242849 ENSG00000242850 ENSG00000242908
ENSG00000242911 ENSG00000242948 ENSG00000242953 ENSG00000242992 ENSG00000243007 ENSG00000243022 ENSG00000243024 ENSG00000243038 ENSG00000243193 ENSG00000243225 ENSG00000243243 ENSG00000243276 ENSG00000243280 ENSG00000243287 ENSG00000243300 ENSG00000243328 ENSG00000243347 ENSG00000243349 ENSG00000243352 ENSG00000243423 ENSG00000243479 ENSG00000243491 ENSG00000243494 ENSG00000243495 ENSG00000243501
ENSG00000243538 ENSG00000243664 ENSG00000243686 ENSG00000243694 ENSG00000243696 ENSG00000243721 ENSG00000243766 ENSG00000243802 ENSG00000243810 ENSG00000243822 ENSG00000243831 ENSG00000243832 ENSG00000243864 ENSG00000243915 ENSG00000243925 ENSG00000243930 ENSG00000243961 ENSG00000243993 ENSG00000244009 ENSG00000244036 ENSG00000244039 ENSG00000244061 ENSG00000244062 ENSG00000244065 ENSG00000244086
ENSG00000244124 ENSG00000244142 ENSG00000244153 ENSG00000244157 ENSG00000244167 ENSG00000244171 ENSG00000244183 ENSG00000244193 ENSG00000244198 ENSG00000244239 ENSG00000244247 ENSG00000244255 ENSG00000244265 ENSG00000244273 ENSG00000244286 ENSG00000244300 ENSG00000244301 ENSG00000244313 ENSG00000244422 ENSG00000244479 ENSG00000244480 ENSG00000244490 ENSG00000244513 ENSG00000244541 ENSG00000244556
ENSG00000244560 ENSG00000244561 ENSG00000244573 ENSG00000244585 ENSG00000244604 ENSG00000244619 ENSG00000244627 ENSG00000244649 ENSG00000244652 ENSG00000244653 ENSG00000244657 ENSG00000244668 ENSG00000244676 ENSG00000244712 ENSG00000244753 ENSG00000244879 ENSG00000244932 ENSG00000245059 ENSG00000245112 ENSG00000245156 ENSG00000245261 ENSG00000245281 ENSG00000245322 ENSG00000245330 ENSG00000245385
ENSG00000245468 ENSG00000245526 ENSG00000245552 ENSG00000245694 ENSG00000245750 ENSG00000245768 ENSG00000245904 ENSG00000245910 ENSG00000245958 ENSG00000246095 ENSG00000246100 ENSG00000246250 ENSG00000246263 ENSG00000246283 ENSG00000246316 ENSG00000246323 ENSG00000246334 ENSG00000246448 ENSG00000246451 ENSG00000246560 ENSG00000246575 ENSG00000246596 ENSG00000246627 ENSG00000246851 ENSG00000246877
ENSG00000246889 ENSG00000246898 ENSG00000246982 ENSG00000247049 ENSG00000247134 ENSG00000247199 ENSG00000247228 ENSG00000247311 ENSG00000247317 ENSG00000247324 ENSG00000247373 ENSG00000247381 ENSG00000247570 ENSG00000247699 ENSG00000247735 ENSG00000247844 ENSG00000247853 ENSG00000247872 ENSG00000248015 ENSG00000248050 ENSG00000248092 ENSG00000248101 ENSG00000248118 ENSG00000248121 ENSG00000248122
ENSG00000248126 ENSG00000248127 ENSG00000248138 ENSG00000248145 ENSG00000248160 ENSG00000248161 ENSG00000248173 ENSG00000248216 ENSG00000248222 ENSG00000248227 ENSG00000248231 ENSG00000248235 ENSG00000248238 ENSG00000248249 ENSG00000248275 ENSG00000248278 ENSG00000248281 ENSG00000248334 ENSG00000248343 ENSG00000248347 ENSG00000248349 ENSG00000248374 ENSG00000248394 ENSG00000248406 ENSG00000248408
ENSG00000248444 ENSG00000248456 ENSG00000248458 ENSG00000248459 ENSG00000248471 ENSG00000248491 ENSG00000248503 ENSG00000248511 ENSG00000248515 ENSG00000248517 ENSG00000248521 ENSG00000248528 ENSG00000248537 ENSG00000248538 ENSG00000248539 ENSG00000248554 ENSG00000248564 ENSG00000248571 ENSG00000248574 ENSG00000248585 ENSG00000248587 ENSG00000248591 ENSG00000248626 ENSG00000248635 ENSG00000248640
ENSG00000248645 ENSG00000248652 ENSG00000248668 ENSG00000248682 ENSG00000248685 ENSG00000248693 ENSG00000248696 ENSG00000248702 ENSG00000248725 ENSG00000248727 ENSG00000248740 ENSG00000248745 ENSG00000248755 ENSG00000248767 ENSG00000248794 ENSG00000248795 ENSG00000248807 ENSG00000248817 ENSG00000248821 ENSG00000248840 ENSG00000248846 ENSG00000248861 ENSG00000248867 ENSG00000248878 ENSG00000248884
ENSG00000248895 ENSG00000248909 ENSG00000248916 ENSG00000248925 ENSG00000248949 ENSG00000248955 ENSG00000248966 ENSG00000248986 ENSG00000248993 ENSG00000248996 ENSG00000248999 ENSG00000249012 ENSG00000249013 ENSG00000249014 ENSG00000249026 ENSG00000249028 ENSG00000249049 ENSG00000249050 ENSG00000249056 ENSG00000249057 ENSG00000249065 ENSG00000249068 ENSG00000249069 ENSG00000249071 ENSG00000249079
ENSG00000249085 ENSG00000249096 ENSG00000249098 ENSG00000249101 ENSG00000249112 ENSG00000249116 ENSG00000249129 ENSG00000249141 ENSG00000249149 ENSG00000249157 ENSG00000249189 ENSG00000249209 ENSG00000249212 ENSG00000249216 ENSG00000249219 ENSG00000249238 ENSG00000249240 ENSG00000249245 ENSG00000249249 ENSG00000249259 ENSG00000249262 ENSG00000249264 ENSG00000249266 ENSG00000249271 ENSG00000249282
ENSG00000249283 ENSG00000249286 ENSG00000249290 ENSG00000249301 ENSG00000249302 ENSG00000249307 ENSG00000249311 ENSG00000249312 ENSG00000249316 ENSG00000249319 ENSG00000249330 ENSG00000249332 ENSG00000249333 ENSG00000249334 ENSG00000249337 ENSG00000249345 ENSG00000249352 ENSG00000249357 ENSG00000249359 ENSG00000249360 ENSG00000249363 ENSG00000249372 ENSG00000249378 ENSG00000249406 ENSG00000249421
ENSG00000249460 ENSG00000249467 ENSG00000249485 ENSG00000249486 ENSG00000249494 ENSG00000249514 ENSG00000249516 ENSG00000249522 ENSG00000249540 ENSG00000249545 ENSG00000249565 ENSG00000249572 ENSG00000249590 ENSG00000249599 ENSG00000249649 ENSG00000249650 ENSG00000249661 ENSG00000249669 ENSG00000249673 ENSG00000249679 ENSG00000249692 ENSG00000249738 ENSG00000249740 ENSG00000249741 ENSG00000249743
ENSG00000249747 ENSG00000249755 ENSG00000249773 ENSG00000249776 ENSG00000249779 ENSG00000249786 ENSG00000249820 ENSG00000249834 ENSG00000249840 ENSG00000249844 ENSG00000249846 ENSG00000249881 ENSG00000249898 ENSG00000249947 ENSG00000249956 ENSG00000249965 ENSG00000249967 ENSG00000249973 ENSG00000249985 ENSG00000249986 ENSG00000249996 ENSG00000250027 ENSG00000250030 ENSG00000250031 ENSG00000250038
ENSG00000250039 ENSG00000250048 ENSG00000250049 ENSG00000250053 ENSG00000250061 ENSG00000250074 ENSG00000250076 ENSG00000250080 ENSG00000250091 ENSG00000250099 ENSG00000250103 ENSG00000250105 ENSG00000250106 ENSG00000250115 ENSG00000250129 ENSG00000250140 ENSG00000250145 ENSG00000250159 ENSG00000250162 ENSG00000250169 ENSG00000250174 ENSG00000250183 ENSG00000250191 ENSG00000250195 ENSG00000250202
ENSG00000250214 ENSG00000250222 ENSG00000250231 ENSG00000250238 ENSG00000250243 ENSG00000250244 ENSG00000250247 ENSG00000250249 ENSG00000250253 ENSG00000250256 ENSG00000250258 ENSG00000250264 ENSG00000250282 ENSG00000250290 ENSG00000250293 ENSG00000250299 ENSG00000250309 ENSG00000250316 ENSG00000250330 ENSG00000250339 ENSG00000250343 ENSG00000250344 ENSG00000250346 ENSG00000250350 ENSG00000250354
ENSG00000250357 ENSG00000250359 ENSG00000250362 ENSG00000250385 ENSG00000250391 ENSG00000250400 ENSG00000250403 ENSG00000250407 ENSG00000250417 ENSG00000250422 ENSG00000250424 ENSG00000250432 ENSG00000250437 ENSG00000250441 ENSG00000250448 ENSG00000250458 ENSG00000250461 ENSG00000250474 ENSG00000250482 ENSG00000250517 ENSG00000250519 ENSG00000250522 ENSG00000250529 ENSG00000250536 ENSG00000250538
ENSG00000250560 ENSG00000250562 ENSG00000250564 ENSG00000250568 ENSG00000250573 ENSG00000250574 ENSG00000250576 ENSG00000250587 ENSG00000250599 ENSG00000250600 ENSG00000250602 ENSG00000250603 ENSG00000250611 ENSG00000250613 ENSG00000250622 ENSG00000250629 ENSG00000250634 ENSG00000250644 ENSG00000250645 ENSG00000250654 ENSG00000250656 ENSG00000250658 ENSG00000250662 ENSG00000250666 ENSG00000250667
ENSG00000250672 ENSG00000250677 ENSG00000250684 ENSG00000250692 ENSG00000250698 ENSG00000250705 ENSG00000250711 ENSG00000250716 ENSG00000250721 ENSG00000250727 ENSG00000250756 ENSG00000250760 ENSG00000250762 ENSG00000250767 ENSG00000250770 ENSG00000250771 ENSG00000250815 ENSG00000250825 ENSG00000250850 ENSG00000250853 ENSG00000250890 ENSG00000250896 ENSG00000250900 ENSG00000250910 ENSG00000250913
ENSG00000250914 ENSG00000250921 ENSG00000250922 ENSG00000250929 ENSG00000250938 ENSG00000250962 ENSG00000250966 ENSG00000250968 ENSG00000250979 ENSG00000250980 ENSG00000250982 ENSG00000250984 ENSG00000251001 ENSG00000251003 ENSG00000251011 ENSG00000251012 ENSG00000251015 ENSG00000251026 ENSG00000251032 ENSG00000251038 ENSG00000251061 ENSG00000251078 ENSG00000251079 ENSG00000251107 ENSG00000251108

Factor: MYC (MYC proto-oncogene, bHLH transcription factor)
